mitochondrial proton-transporting ATP synthase complex assembly
Candida albicans SC5314, Gene Ontology annotations

The aggregation, arrangement and bonding together of a proton-transporting ATP synthase in the mitochondrial inner membrane.

Identifier: GO:0033615
Parent terms: is a mitochondrial respiratory chain complex assembly; is a proton-transporting ATP synthase complex assembly
Aspect: biological process
Evidence codes: IBA biological aspect of ancestor

Genes annotated directly: involved in, IBA (5):
CAALFM_C109620CA, CAALFM_C701350CA, CAALFM_C206950CA, CAALFM_C102290CA, CAALFM_CR08130WA
